# MMXD complex

Organism: Danio rerio
Source: Gene Ontology annotations
Aspect: cellular component
Evidence codes: IBA biological aspect of ancestor

A protein complex that contains the proteins MMS19, MIP18 and XPD, localizes to mitotic spindle during mitosis, and is required for proper chromosome segregation.

Genes annotated directly (1):
- mms19 (MMS19 homolog, cytosolic iron-sulfur assembly component): part of, IBA

Identifier: GO:0071817
Synonyms: MMS19-MIP18-XPD complex
Parent terms: is a protein-containing complex; part of spindle
